Organism: Homo sapiens
Source: Enrichr library DisGeNET
Set type: genes associated with a disease
Resource: https://www.disgenet.org

Genes (30):
CBL, UCN, MECOM, PDGFB, SLC12A9, NRAS, CDKN1A, TP53, KMT2A, F3, PTPN11, ARHGAP26, CHEK1, LGSN, NGFR, SCN4A, MAGED4, SRF, IL6, SETBP1, CSF3R, MAGEA1, E2F1, IRF8, MEF2C,
MAGED4B, CCR7, CSF3, PRRT2, CCL2

Gene set: Myelomonocytic leukemia
